# glutaminyl-tRNA aminoacylation

Organism: Saccharomyces cerevisiae S288C
Source: Gene Ontology annotations
Aspect: biological process
Evidence codes: IBA biological aspect of ancestor; IEA electronic annotation; IMP mutant phenotype

The process of coupling glutamine to glutaminyl-tRNA, catalyzed by glutaminyl-tRNA synthetase. The glutaminyl-tRNA synthetase is a class-I synthetase. The activated amino acid is transferred to the 2'-OH group of a glutamine-accetping tRNA. The 2'-O-aminoacyl-tRNA will ultimately migrate to the 3' position via transesterification.

Genes annotated directly (1):
- GLN4 (glutamine--tRNA ligase): involved in, IMP PMID:2991203; IEA; IBA

Identifier: GO:0006425
Parent terms: is a tRNA aminoacylation for protein translation
